Organism: Homo sapiens
Source: Enrichr library Rare Diseases GeneRIF Gene Lists
Set type: genes associated with a disease
Resource: https://www.ncbi.nlm.nih.gov/gene/about-generif

Genes (37):
- ROCK1 (Rho associated coiled-coil containing protein kinase 1)
- VEGFA (vascular endothelial growth factor A)
- IL1A (interleukin 1 alpha)
- IFNG (interferon gamma)
- COL9A3 (collagen type IX alpha 3 chain)
- COL11A1 (collagen type XI alpha 1 chain)
- TNFSF10 (TNF superfamily member 10)
- IL10 (interleukin 10)
- CHPF (chondroitin polymerizing factor)
- MMP3 (matrix metallopeptidase 3)
- SMAD3 (SMAD family member 3)
- COL11A2 (collagen type XI alpha 2 chain)
- MMP11 (matrix metallopeptidase 11)
- IL4 (interleukin 4)
- WNT1 (Wnt family member 1)
- IL6 (interleukin 6)
- ICAM1 (intercellular adhesion molecule 1)
- IL17A (interleukin 17A)
- TGFB3 (transforming growth factor beta 3)
- ADAMTS4 (ADAM metallopeptidase with thrombospondin type 1 motif 4)
- COL9A2 (collagen type IX alpha 2 chain)
- NFKB1 (nuclear factor kappa B subunit 1)
- IL1RN (interleukin 1 receptor antagonist)
- ACAN (aggrecan)
- ADAMTS5 (ADAM metallopeptidase with thrombospondin type 1 motif 5)
- TIMP3 (TIMP metallopeptidase inhibitor 3)
- RHOA (ras homolog family member A)
- TNF (tumor necrosis factor)
- IL2 (interleukin 2)
- FGF2 (fibroblast growth factor 2)
- GDF5 (growth differentiation factor 5)
- IL1B (interleukin 1 beta)
- CASP9 (caspase 9)
- IL4R (interleukin 4 receptor)
- VDR (vitamin D receptor)
- HIF1A (hypoxia inducible factor 1 subunit alpha)
- MAPK1 (mitogen-activated protein kinase 1)

Set: Intervertebral disc disease
